PD139614
Homo sapiens, Probes & Drugs

Targets (4):
- F13A1 (coagulation factor XIII A chain): covalent; biochemical pActivity 5.85
- TGM1 (transglutaminase 1): biochemical pActivity 4.24
- TGM2 (transglutaminase 2): biochemical pActivity 6.72
- TGM3 (transglutaminase 3): covalent
